Organism: Homo sapiens
Source: Probes & Drugs

Targets (7):
- GRIN1 (glutamate ionotropic receptor NMDA type subunit 1): biochemical pActivity 6.28
- GRIN2A (glutamate ionotropic receptor NMDA type subunit 2A): biochemical pActivity 6.28
- GRIN2B (glutamate ionotropic receptor NMDA type subunit 2B): biochemical pActivity 6.28
- GRIN2C (glutamate ionotropic receptor NMDA type subunit 2C): biochemical pActivity 6.28
- GRIN2D (glutamate ionotropic receptor NMDA type subunit 2D): biochemical pActivity 6.28
- GRIN3A (glutamate ionotropic receptor NMDA type subunit 3A): biochemical pActivity 6.28
- GRIN3B (glutamate ionotropic receptor NMDA type subunit 3B): biochemical pActivity 6.28

Compound: PD008819
